Organism: Homo sapiens
Source: TFLink, small- and large-scale evidence

Targets (4):
ALOX12B, CASC3, PER3, STAT6

Transcription factor: ZNF416 (zinc finger protein 416)
